GO term: N-acetyllactosaminide beta-1,3-N-acetylglucosaminyltransferase activity
Species: Macaca mulatta
Database: Gene Ontology annotations
Description: Catalysis of the reaction: a beta-D-galactosyl-(1->4)-N-acetyl-beta-D-glucosaminyl derivative + UDP-N-acetyl-alpha-D-glucosamine = an N-acetyl-beta-D-glucosaminyl-(1->3)-beta-D-galactosyl-(1->4)-N-acetyl-beta-D-glucosaminyl derivative + H+ + UDP.
Identifier: GO:0008532
Parent terms: is a acetylglucosaminyltransferase activity
Aspect: molecular function
Evidence codes: IBA biological aspect of ancestor; IEA electronic annotation

Genes annotated directly (6):
- B3GNT2 (UDP-GlcNAc:betaGal beta-1,3-N-acetylglucosaminyltransferase 2): enables, IBA; IEA
- B3GNT3 (UDP-GlcNAc:betaGal beta-1,3-N-acetylglucosaminyltransferase 3): enables, IBA; IEA
- B3GNT4 (UDP-GlcNAc:betaGal beta-1,3-N-acetylglucosaminyltransferase 4): enables, IBA; IEA
- B3GNT7 (UDP-GlcNAc:betaGal beta-1,3-N-acetylglucosaminyltransferase 7): enables, IEA
- B3GNT8 (UDP-GlcNAc:betaGal beta-1,3-N-acetylglucosaminyltransferase 8): enables, IEA
- B4GAT1 (beta-1,4-glucuronyltransferase 1): enables, IEA
